# integrins

Organism: Homo sapiens
Source: Harmonizome dataset GeneRIF Biological Term Annotations
Set type: biological term
Association: gene-biological term associations from literature-supported statements describing functions of genes
Measurement: association by literature curation

Genes (216):
ABL1, ACER2, ACKR3, ADAM12, ADAM9, ADGRE5, AKAP9, AKT1, AKT2, ANGPTL4, APOB, APP, ARF6, BACE1, BCAM, BMP2, CASP8, CAV1, CCN1, CCN2, CCR6, CD151, CD209, CD24, CD40LG,
CD9, CDC42, CDH1, CEACAM5, CHRM3, CHRM4, CHUK, COL22A1, COL3A1, COMP, CTSB, CTSZ, CX3CL1, CX3CR1, CXADR, CXCL12, CXCL8, CXCR4, CYTH1, CYTIP, DAB2, DLL4, DMP1, EGF, EGFR,
F11R, F2R, F2RL2, F3, FBLIM1, FBLN5, FBN1, FBN2, FCER2, FERMT1, FERMT3, FLG, FLNA, FN1, FPR1, FPR3, GJA1, GJA5, GNB1, GNGT1, GP6, HCK, HGF, ICAM3, ICAM4,
IGF1, IGSF8, IL18, IL32, ILK, INPPL1, IQSEC1, ITGA1, ITGA11, ITGA2, ITGA2B, ITGA3, ITGA4, ITGA5, ITGA6, ITGA7, ITGA9, ITGAL, ITGAM, ITGAV, ITGAX, ITGB1, ITGB2, ITGB3, ITGB4,
ITGB5, ITGB6, ITGB7, ITGB8, KCNH2, KRAS, KTN1, L1CAM, LAMA1, LAMA4, LAMA5, LAMB1, LAMB2, LAMC1, LAMC2, LAMC3, LAT, LGALS1, LGALS8, LVRN, LYN, MADCAM1, MAP2K2, MAPK1, MAPK3,
MAPK8, MIA, MIA2, MMP1, MMP14, MMP2, MMP9, MTOR, MYLK, MYOT, MYOZ1, NFKB1, NLRP3, NPPB, NRP2, OPTC, P2RY2, PECAM1, PF4, PIK3CG, PLA2G2A, PLAU, PLAUR, PLG, PLK1,
PLXND1, PODXL, POSTN, PPFIA1, PPIB, PRKCD, PRKCE, PRL, PROC, PTGER2, PTGFRN, PTK2, PTPRB, PTTG1, PXN, RAB11FIP1, RAB21, RAB5A, RAC1, RADIL, RANBP9, RAP1A, RAP1GAP, RAP2A, RAPGEF3,
RHOA, RHOB, RPS6KB1, RRAS, S100A9, SDC1, SELE, SERPINE1, SGCE, SHC1, SKAP1, SLC3A2, SMAD1, SMAD5, SMPD1, SPARC, SPP1, SRC, ST6GAL1, STX3, STX4, STX6, SYK, TGFB1, TGFBI,
TGM2, THBS1, TIAM1, TLN1, TLN2, TLR4, TNC, TWIST1, VAMP3, VAV2, VCAM1, VEGFA, VIM, VPREB1, VTN, YWHAQ
